# DEVELOPMENTAL DELAY WITH DYSMORPHIC FACIES AND DENTAL ANOMALIES

Organism: Homo sapiens
Source: Rat Genome Database disease ontology annotations
Evidence codes: IAGP association of genotype and phenotype

A disease characterized by generally mild global developmental delay with variably impaired intellectual development, walking by 2 to 3 years, and slow language acquisition.

Genes annotated directly (1):
- SATB1 (SATB homeobox 1): IAGP from ClinVar; IAGP from OMIM; IAGP from ClinVar PMID:25741868; 2 more

Identifier: DOID:9000289
Synonyms: DEFDA
Parent terms: is a Facies; is a Developmental Disabilities; is a Tooth Abnormalities
